Organism: Gallus gallus
Source: Gene Ontology annotations
Aspect: biological process
Further genes annotated only to more specific terms: 318
Evidence codes: IBA biological aspect of ancestor; IEA electronic annotation; ISS sequence or structural similarity

Genes annotated directly (3):
- FTH1 (ferritin heavy chain 1): involved in, ISS
- TNFAIP1 (TNF alpha induced protein 1): involved in, ISS
- IRF8 (interferon regulatory factor 8): involved in, ISS; IEA

Genes annotated directly: involved in, IEA (109):
- A0A8V0X8L8
- A0A8V0X9R3
- A0A8V0XVQ3
- A0A8V0Y5K4
- A0A8V0Y5L9
- A0A8V0YIF6
- A0A8V0YIQ0
- A0A8V0YVQ4
- B2M (beta-2-microglobulin)
- BLB1 (major histocompatibility complex Y, class II beta BLB1)
- BLB2 (Major histocompatibility complex class II beta chain BLB2, (similar to HLA class II, D beta chain))
- BLOC1S6 (biogenesis of lysosomal organelles complex 1 subunit 6)
- BMP6 (bone morphogenetic protein 6)
- BMPR1A (bone morphogenetic protein receptor type 1A)
- C6 (complement C6)
- C7 (complement C7)
- C8A (complement C8 alpha chain)
- C8B (complement C8 beta chain)
- CCL17 (C-C motif chemokine ligand 17)
- CCL19 (C-C motif chemokine ligand 19)
- CCL20 (C-C motif chemokine ligand 20)
- CCL29 (C-C motif chemokine ligand 29)
- CCL30A (C-C motif chemokine ligand 30A)
- CCL30B (C-C motif chemokine ligand 30B)
- CCL31 (C-C motif chemokine ligand 31)
- CCL36 (C-C motif chemokine ligand 33)
- CCL4
- CCL5 (C-C motif chemokine ligand)
- CCLI8 (C-C motif chemokine ligand 18)
- CCLL33 (C-C motif chemokine ligand 33)
- CCR7 (C-C motif chemokine receptor 7)
- CD28 (CD28 molecule)
- CD40LG (CD40 ligand)
- CD74 (CD74 molecule)
- COLEC12 (collectin subfamily member 12)
- CRIP1 (cysteine rich protein 1)
- CSF3 (colony stimulating factor 3)
- CST7 (cystatin F)
- CTLA4 (cytotoxic T-lymphocyte associated protein 4)
- CX3CL1 (C-X3-C motif chemokine ligand 1)
- CXCL12 (C-X-C motif chemokine ligand 12)
- CXCL13 (C-X-C motif chemokine ligand 13)
- CXCL13L1 (C-X-C motif chemokine ligand 13 like 1)
- CXCL13L3 (C-X-C motif chemokine ligand 13-like 3)
- CXCL14 (C-X-C motif chemokine ligand 14)
- CXCL21 (C-X-C motif chemokine ligand 21)
- CXCL8 (C-X-C motif chemokine ligand 8)
- DMA (major histocompatibility complex B, class II alpha chain DMA)
- DMB1 (major histocompatibility complex B, class II beta chain DMB1)
- DMB2 (major histocompatibility complex B, class II beta chain DMB2)
- ENDOU (endonuclease, poly(U) specific)
- ENPP2 (ectonucleotide pyrophosphatase/phosphodiesterase 2)
- FAS (Fas cell surface death receptor)
- FASLG (Fas ligand (TNF superfamily, member 6))
- FBN1 (fibrillin 1)
- IFNA3 (interferon)
- IFNKL1 (interferon kappa-like 1)
- IFNW1 (interferon omega 1)
- IGF1R (insulin like growth factor 1 receptor)
- IKBKE (inhibitor of nuclear factor kappa B kinase subunit epsilon)
- IL12A (interleukin 12A)
- IL13 (interleukin 13)
- IL15 (interleukin 15)
- IL2 (interleukin 15)
- IL21 (interleukin 21)
- IL23A (interleukin 23 subunit alpha)
- IL4 (interleukin 4)
- IL5 (interleukin 5)
- IL6 (interleukin 6)
- IL7 (interleukin 7)
- IL8L1 (interleukin 8-like 1)
- IL8L2 (interleukin 8 like 2)
- INFG (interferon gamma)
- IRAK1BP1 (interleukin 1 receptor associated kinase 1 binding protein 1)
- LIF (leukemia inhibitory factor)
- LOC100858177 (interferon type A1/A2-like)
- LOC107053928
- LOC121106526 (interferon type A1/A2-like)
- LOC121108631 (interferon type A1/A2-like)
- LOC378902 (death domain-containing tumor necrosis factor receptor superfamily member 23)
- LOC768614 (interferon type A3-like)
- LOC776018 (interferon type A1/A2-like)
- LY86 (lymphocyte antigen 86)
- MAP3K14 (mitogen-activated protein kinase kinase kinase 14)
- MHCY2B1 (major histocompatibility complex Y, class II beta 1)
- MHCY2B2 (major histocompatibility complex Y, class II beta 2)
- MHCY2B7 (major histocompatibility complex Y, class II beta 7)
- NFIL3 (nuclear factor, interleukin 3 regulated)
- OPRK1 (opioid receptor kappa 1)
- P23068
- PGR2/3 (tandem PRG2/PRG3 gene pair)
- PTX3 (pentraxin 3)
- RIPK2 (receptor interacting serine/threonine kinase 2)
- SIRAL1 (SIR2 antiphage like 1)
- SMAD6 (SMAD family member 6)
- THBS1 (thrombospondin 1)
- TLR16 (toll like receptor 16)
- TLR2A (toll like receptor 2A)
- TLR2B (toll like receptor 2B)
- TLR4 (toll like receptor 4)
- TLR5 (toll like receptor 5)
- TNFSF10 (tumor necrosis factor superfamily member 10)
- TNFSF11 (tumor necrosis factor superfamily member 11)
- TNFSF13B (tumor necrosis factor superfamily member 13b)
- TNFSF15 (tumor necrosis factor superfamily member 15)
- TNFSF8 (tumor necrosis factor superfamily member 8)
- USP25 (ubiquitin specific peptidase 25)
- VTN (vitronectin)
- ZAP70 (zeta chain of T cell receptor associated protein kinase)

Genes annotated directly: involved in, IEA; IBA (10):
- A0A3Q2TUG5
- A0A8V0ZI85
- CCR2 (C-C motif chemokine receptor 2)
- CCR4 (C-C motif chemokine receptor 4)
- CCR5 (C-C motif chemokine receptor 5)
- CXCR5 (C-X-C motif chemokine receptor 5)
- EDA (ectodysplasin A)
- IL10 (interleukin 10)
- IL18 (interleukin 18)
- IL1B (interleukin 1, beta)

Genes annotated directly: involved in, IBA (61):
A0A8V0WZL7 A0A8V0X4N5 A0A8V0X504 A0A8V0X510 A0A8V0XBZ9 A0A8V0XHA9 A0A8V0XLL9 A0A8V0ZVP0 A0A8V0ZZD4 A0A8V0ZZH6 A0A8V0ZZJ1 A0A8V0ZZS5 A0A8V0ZZT5 A0A8V1A3B5 A0A8V1A3D7 ACKR4 BF1 CCR8L CCR9 CD1F CD1G CD2 CD244 CD274 CD48
CD80 CD86 CLEC19A CXCR4 CXCRL FCRL4 IGLL1 IL26 LOC100857714 LOC101748032 LOC101750908 LOC107055197 LOC396098 LOC396477 MARCHF8 MHCY11 MHCY15 MHCY4 MHCY46 MHCY48 MHCY55 MHCY57 MHCY58 MHCY59 MHCY60
MHCY63 MHCY65 MILR1 P04210 P15979 PDCD1LG2 PECAM1 PGLYRP2 SLAMF1 SLAMF8 XCR1

GO term: immune response
Any immune system process that functions in the calibrated response of an organism to a potential internal or invasive threat.
Identifier: GO:0006955
Parent terms: is a immune system process; is a response to stimulus
Child terms with annotated genes: adaptive immune response (122); organ or tissue specific immune response (16); cell activation involved in immune response (59); immune response in gut-associated lymphoid tissue (1); inflammatory response to antigenic stimulus (2); humoral immune response (75); type 2 immune response (4); innate immune response (187)
